[Bacillus thuringiensis] serovar konkukian str. 97-27: curated Gene Ontology annotations
Source: UniProt-GOA
Evidence codes: IDA direct assay; ISS sequence or structural similarity

L-tryptophan catabolic process (biological process, GO:0006569)
- kynB (Kynurenine formamidase): involved in, ISS
- kynA (Tryptophan 2,3-dioxygenase): involved in, ISS

cell redox homeostasis (biological process, GO:0045454)
- BT9727_1990 (Bacilliredoxin BT9727_1990): involved in, ISS
- BT9727_3899 (Bacilliredoxin BT9727_3899): involved in, ISS

glycerol metabolic process (biological process, GO:0006071)
- glpK (Glycerol kinase): involved in, ISS

bacterial nucleoid (cellular component, GO:0043590)
- cshA (DEAD-box ATP-dependent RNA helicase CshA): located in, ISS

ATP binding (molecular function, GO:0005524)
- cshA: enables, ISS

L-tryptophan 2,3-dioxygenase activity (molecular function, GO:0004833)
- kynA: enables, ISS

RNA binding (molecular function, GO:0003723)
- cshA: enables, ISS

RNA helicase activity (molecular function, GO:0003724)
- cshA: enables, ISS

arylformamidase activity (molecular function, GO:0004061)
- kynB: enables, ISS

glycerol kinase activity (molecular function, GO:0004370)
- glpK: enables, ISS

glycine-tRNA ligase activity (molecular function, GO:0004820)
- glyQS (Glycine--tRNA ligase): enables, ISS

heme binding (molecular function, GO:0020037)
- kynA: enables, ISS

protein dimerization activity (molecular function, GO:0046983)
- glyQS: enables, ISS

trans-L-3-hydroxyproline dehydratase activity (molecular function, GO:0050346)
- prdF (Trans-3-hydroxy-L-proline dehydratase): enables, IDA PMID:24980702
